positive regulation of endoplasmic reticulum calcium ion concentration
Macaca mulatta, Gene Ontology annotations

Any process that increases the concentration of calcium ions in the endoplasmic reticulum.

Identifier: GO:0032470
Synonyms: elevation of calcium ion concentration in endoplasmic reticulum; elevation of endoplasmic reticulum calcium ion concentration; elevation of ER calcium ion concentration; endoplasmic reticulum calcium ion concentration elevation
Parent terms: is a endoplasmic reticulum calcium ion homeostasis
Aspect: biological process
Evidence codes: IEA electronic annotation

Genes annotated directly (2):
- ATP2A1 (ATPase sarcoplasmic/endoplasmic reticulum Ca2+ transporting 1): involved in, IEA
- ATP2A2 (ATPase sarcoplasmic/endoplasmic reticulum Ca2+ transporting 2): involved in, IEA
